Compound: ETONOGESTREL
Species: Homo sapiens
Database: DSigDB
Evidence: approved drug, PubChem bioassay activity

Targets (5):
- AR (androgen receptor): Ratio Potency (uM) 0.0072777 uM; Potency 0.0076 uM; Potency 0.0422 uM; Ratio Potency (uM) 0.816571 uM
- ESR1 (estrogen receptor 1): Potency 1.8834 uM; Potency 2.3914 uM; Ratio Potency (uM) 3.12537 uM
- NR3C1 (nuclear receptor subfamily 3 group C member 1): Potency 0.379 uM
- PGR (progesterone receptor)
- SHBG (sex hormone binding globulin): Kd 0.00589 uM
